# pontocerebellar hypoplasia type 14

Organism: Homo sapiens
Source: Alliance of Genome Resources disease annotations
Evidence codes: IAGP association of genotype and phenotype; IEA electronic annotation

A pontocerebellar hypoplasia characterized by congenital onset of progressive microcephaly, poor or absent psychomotor development, and severely impaired intellectual development that has material basis in homozygous or compound heterozygous mutation in the PPIL1 gene on chromosome 6p21.2.

Associated genes (1):
- PPIL1 (peptidylprolyl isomerase like 1): implicated via orthology, IEA based on Ppil1 (Mmu) | implicated, IAGP

Identifier: DOID:0112325
Synonyms: PCH14
Parent terms: is a autosomal recessive disease; is a pontocerebellar hypoplasia
